Organism: Homo sapiens
Source: Harmonizome dataset DisGeNET Gene-Disease Associations
Set type: disease
Association: gene-disease associations curated from genetic association studies
Measurement: genetic association by data aggregation from genome-wide association and other genetic association studies

Genes (315):
TNF, EGFR, AMACR, STEAP1, ETV4, AURKB, CD163, CLDN4, COMMD3, CAMK2N1, MUL1, EEF1A1, CAP1, PALB2, AGR2, TNFRSF9, THOP1, PPP2R1A, ATM, PAEP, DLK1, PEBP1, PPP2R2C, FN1, MMP2,
PIP5K1A, KRT13, SPARCL1, SYK, KLK3, PSCA, LIF, TGFB1, PROK1, BACH1, RDH11, RMDN3, PALM2AKAP2, ANXA2, IRF1, FOLH1, TERT, CDKN2A, PARP1, NME1, RNASEL, ADRB2, RMDN1, SRD5A3, IL2,
GSK3B, TICAM2, HSPB2, TNPO1, PSAP, PSMD9, CSE1L, AKT1, HSPB1, NUCLEOLIN, DAB2IP, ERG, SENP1, CITED2, PTGS2, RUNX2, CHD8, MAP3K5, PA2G4, SLC45A2, CXCL12, VEGFC, BLM, E2F8, ESR1,
FLVCR1, MMP1, ACP3, GDF15, SYBU, LCK, CRP, PIK3CA, DTX3L, MYC, SFMBT2, PCBP2, GNRH1, SAGE1, PPP1CA, DKK1, SRD5A2, SATB1, PIK3CG, DRD2, GNMT, MSMB, RNASEH2B, SHBG, HSP90AA1,
PNPLA2, MIP, CAV1, SMC1A, IL18R1, TNFRSF11B, CXCR4, DCAF6, BSG, STAT6, KRAS, FLT3LG, PROS1, KLK4, F3, CD274, SQSTM1, CYP17A1, UBIAD1, CXCL8, AR, HDAC6, WNT5A, GLYATL1, CDK5,
GATA2, DPP4, CCL2, CD82, CCR5, SERPINF1, CXCR6, MTA1, CDK12, ZNRD2, JAK1, SEMA3A, IL1B, MTRR, CTCF, IL6R, BMP6, MYO1E, TMED7-TICAM2, LYPD5, ABCC4, BMP7, ADAM9, PRKN, CASP3,
OLR1, EBI3, KDM6B, ARHGAP9, FSD1, CTNND1, DCTN6, SIRT3, MUC1, CMIP, TMPRSS2, REG4, ERBB2, KLF6, CTNNB1, DIO3, PRC1, NOTCH1, CDK2, FOSB, PARP9, CRYBG1, KAT8, BIN1, RELB,
FMOD, ADAM15, TRIO, CTCFL, EDN1, CYP1B1, TFRC, PAQR7, DCTN4, IL6, EPCAM, S100A4, ESR2, PIK3CD, PLAG1, ASPN, TRAP1, FGFR2, LPXN, SSX2B, GAS6, EGF, AKR1C3, MCM7, HNF1B,
FSD1L, RMDN2, ERCC1, HSD3B1, SSX2, TRPM8, SMARCE1, PKN1, FGF2, MMP14, COL11A2, NME2, ICAM1, PARP14, MMP9, YBX1, TGFBR2, CXCL16, MSH6, CD44, PMEPA1, AHR, HSPB3, KHDRBS1, SLC12A9,
VEGFA, BMI1, MAPK8, HAVCR2, SRD5A1, DIAPH3, BECN1, SPDEF, TWIST1, PRSS3, TRAF4, BCAR1, NME1-NME2, ELAC2, TGM4, MET, ULK1, BICRA, HSPG2, IGF1, PSAT1, PIK3CB, IFI27, KLF4, HOXB13,
CDKN1A, HMGB1, TMED7, CYP19A1, GTF2H1, TUSC3, SDC1, PMS2, CBLL2, CLDN3, MYO1C, LRPPRC, NR3C1, NPEPPS, RMC1, TRAF2, HSPA5, CD63, GLRA3, TP53, ICA1, SLC28A3, PRDM4, BGLAP, UBE2I,
CTBP1, ATG5, NDRG1, TOP2A, SPARC, EDNRA, PLAU, GLIPR1, SOST, PITX2, SUZ12, HPN, BRCA2, SNAI2, ASAH1, NUP62, CAVIN1, ALB, EZH2, PTEN, SPINK1, HIF1A, DLL3, ECE1, FLOT1,
BRCA1, NSD2, MSR1, DLC1, MAP2K5, TTR, HGF, NKX3-1, IL11, PYGO2, PHB1, PFKFB4, CACNA1G, PTPA, DPEP1

Set: Metastasis From Malignant Tumor Of Prostate
Link: https://www.disgenet.org/browser/0/1/0/C1282496
